# positive regulation of protein localization to kinetochore (GO:1905342)

Organism: Homo sapiens
Source: miEAA, GO Annotations indirect mature

microRNAs (96):
hsa-miR-3153, hsa-miR-4760-3p, hsa-miR-3609, hsa-miR-106a-5p, hsa-miR-744-5p, hsa-miR-6791-3p, hsa-miR-6876-5p, hsa-miR-520g-3p, hsa-miR-17-5p, hsa-miR-4739, hsa-miR-6778-3p, hsa-miR-5586-3p, hsa-miR-361-5p, hsa-miR-4279, hsa-miR-548ax, hsa-miR-6888-5p, hsa-miR-106b-5p, hsa-miR-4796-3p, hsa-miR-23b-5p, hsa-miR-1343-3p, hsa-miR-4725-3p, hsa-miR-660-3p, hsa-miR-10a-5p, hsa-miR-6780b-5p, hsa-miR-548u,
hsa-miR-550a-3-5p, hsa-miR-519c-3p, hsa-miR-519a-3p, hsa-miR-21-5p, hsa-miR-6509-5p, hsa-miR-8089, hsa-miR-6742-3p, hsa-miR-1271-3p, hsa-miR-6727-3p, hsa-miR-939-3p, hsa-miR-4735-5p, hsa-miR-1321, hsa-miR-4753-5p, hsa-miR-377-3p, hsa-miR-4731-5p, hsa-miR-3162-5p, hsa-miR-193b-3p, hsa-miR-548ao-5p, hsa-miR-605-5p, hsa-miR-6852-5p, hsa-miR-599, hsa-miR-6836-3p, hsa-miR-6733-5p, hsa-miR-3926, hsa-miR-590-3p,
hsa-miR-6829-3p, hsa-miR-4493, hsa-miR-4768-3p, hsa-miR-374a-5p, hsa-miR-2110, hsa-miR-7161-5p, hsa-miR-1976, hsa-miR-4653-3p, hsa-miR-6783-3p, hsa-miR-4667-5p, hsa-miR-548ah-5p, hsa-miR-4700-5p, hsa-miR-519d-3p, hsa-miR-550b-2-5p, hsa-miR-124-3p, hsa-miR-4476, hsa-miR-1914-5p, hsa-miR-93-5p, hsa-miR-6739-5p, hsa-miR-4722-3p, hsa-miR-6760-5p, hsa-miR-96-3p, hsa-miR-4282, hsa-miR-520h, hsa-miR-186-5p,
hsa-miR-4756-5p, hsa-miR-605-3p, hsa-miR-6747-3p, hsa-miR-4271, hsa-miR-4433a-3p, hsa-miR-23a-5p, hsa-miR-526b-3p, hsa-miR-26b-5p, hsa-miR-20b-5p, hsa-miR-3910, hsa-miR-331-5p, hsa-miR-550a-5p, hsa-miR-3074-3p, hsa-miR-4775, hsa-miR-20a-5p, hsa-miR-448, hsa-miR-325, hsa-miR-2681-3p, hsa-miR-6126, hsa-miR-1228-3p, hsa-miR-519b-3p
